Organism: Schizosaccharomyces pombe
Source: PomBase single-locus phenotype annotations

Genes whose perturbation gives this phenotype (65):
- ago1 (argonaute): ago1delta (deletion, reporter gene assay) PMID:15218150; ago1delta (deletion, reporter gene assay) PMID:26443059
- atf1 (Atf-CREB family transcription factor Atf1): atf1-4A/I (amino_acid_mutation, Ectopic, reporter gene assay) PMID:38289024; atf1-6A/I (amino_acid_mutation, Ectopic, reporter gene assay) PMID:38289024; atf1-10A/I (amino_acid_mutation, Not assayed or wild type, reporter gene assay) PMID:38289024; 4 more
- bqt4 (integral nuclear inner membrane protein Bqt4): bqt4delta (deletion, reporter gene assay) PMID:32817556
- cbp1 (ARS-binding protein Cbp1): cbp1delta (deletion, cell growth assay) PMID:18354497
- ccq1 (shelterin complex HEAT repeat subunit Ccq1): ccq1-1-31 (partial_amino_acid_deletion, Not assayed or wild type, reporter gene assay) PMID:31269446
- chp1 (heterochromatin (HP1) family chromodomain protein Chp1): chp1delta (deletion, reporter gene assay) PMID:15475954
- chp2 (heterochromatin (HP1) family chromodomain protein Chp2): chp2-CSD2A (amino_acid_mutation, Not assayed or wild type, reporter gene assay) PMID:37400983; chp2-CSD3A (amino_acid_mutation, Not assayed or wild type, reporter gene assay) PMID:37400983; chp2-H5A (amino_acid_mutation, Not assayed or wild type, reporter gene assay) PMID:37400983
- clr3 (class 2 histone deacetylase Clr3): clr3delta (deletion, transcript expression level) PMID:21253571
- clr4 (histone lysine H3-K9 methyltransferase (Suv39) Clr4): clr4delta (deletion, transcript expression level) PMID:21253571
- clr6 (class 1 histone deacetylase Clr6): clr6-1 (amino_acid_mutation, Not assayed or wild type, Other) PMID:21253571; clr6-1 (amino_acid_mutation, Not assayed or wild type, cell growth assay) PMID:9755190
- ctf1 (cleavage and polyadenylation specificity factor complex subunit Ctf1): ctf1delta (deletion, cell growth assay) PMID:26518661
- dcr1 (dicer): dcr1delta (deletion, reporter gene assay) PMID:15218150; dcr1delta (deletion, transcript expression level) PMID:20211136; dcr1delta (deletion, reporter gene assay) PMID:15475954; 2 more
- dri1 (RNA-binding protein involved in heterochromatin assembly Dri1): dri1delta (deletion, transcript expression level) PMID:33693625
- epe1 (Jmjc domain-containing protein Epe1): epe1delta (deletion, reporter gene assay) PMID:38289024; epe1delta (deletion, reporter gene assay) PMID:37279920
- ers1 (RNA-silencing factor Ers1): ers1delta (deletion, reporter gene assay) PMID:18658154
- eso1 (mitotic cohesin N-acetyltransferase/DNA polymerase eta Eso1 fusion protein): eso1-W804G (amino_acid_mutation, Not assayed or wild type, cell growth assay) PMID:23050226
- hat1 (histone acetyltransferase Hat1): hat1delta (deletion, cell growth assay) PMID:26518661; hat1delta (deletion, cell growth assay) PMID:22771823
- hht3 (histone H3 h3.3): hht3-K9R (amino_acid_mutation, Not assayed or wild type, reporter gene assay) PMID:27648579
- hrk1 (haspin-like kinase Hrk1): hrk1delta (deletion, cell growth assay) PMID:31278118
- hst4 (histone deacetylase, Sirtuin family, NAD-dependent Hst4): hst4delta (deletion, transcript expression level) PMID:10512858
- lem2 (LEM domain nuclear inner membrane protein Heh1/Lem2): lem2delta (deletion, reporter gene assay) PMID:32817556
- man1 (LEM domain-containing protein Man1): man1delta (deletion, reporter gene assay) PMID:32817556
- mit1 (SHREC complex ATP-dependent chromatin remodeller Mit1): mit1-FVI(epe1) (fusion_or_chimera, Not assayed or wild type, reporter gene assay) PMID:39945308
- mmi1 (YTH family RNA-binding protein Mmi1): mmi1delta (deletion, reporter gene assay) PMID:31883795
- mst2 (histone acetyltransferase Mst2): mst2delta (deletion, reporter gene assay) PMID:41786738
- not2 (CCR4-Not complex subunit Not2): not2delta (deletion, reporter gene assay) PMID:37279920; not2delta (deletion, quantitative PCR) PMID:37279920
- not3 (CCR4-Not complex subunit Not3/5): not3delta (deletion, reporter gene assay) PMID:37279920; not3delta (deletion, quantitative PCR) PMID:37279920
- pcr1 (DNA-binding transcription factor Pcr1): pcr1delta (deletion, reporter gene assay) PMID:15218150; pcr1delta (deletion, reporter gene assay) PMID:26443059; pcr1delta (deletion, reporter gene assay) PMID:15475954
- pdp3 (PWWP domain-containing protein): pdp3delta (deletion, transcript expression level) PMID:21215368
- pht1 (histone H2A.Z-like protein Pht1): pht1delta (deletion, transcript expression level) PMID:24957674
- psc3 (mitotic cohesin complex non-SMC subunit Psc3): psc3-4T (unknown, Not assayed or wild type, microscopy) PMID:11780129; psc3-4T (unknown, Not assayed or wild type, cell growth assay) PMID:31278118
- puf6 (Puf family RNA-binding protein Puf6): puf6delta (deletion, reporter gene assay) PMID:31883795
- rad21 (mitotic cohesin complex non-SMC subunit Rad21): rad21-K1 (unknown, Not assayed or wild type, cell growth assay) PMID:31278118
- rae1 (nucleoporin Rae1): rae1-167 (unknown, Not assayed or wild type, reporter gene assay) PMID:31883795
- raf1 (CLRC ubiquitin ligase complex WD repeat subunit Raf1/Dos1): raf1-R576H (amino_acid_mutation, Overexpression, reporter gene assay) PMID:41501458
- raf2 (CLRC ubiquitin ligase complex subunit Raf2): raf2delta (deletion, transcript expression level) PMID:16157682
- rcd1 (CCR4-NOT complex subunit Rcd1): rcd1delta (deletion, reporter gene assay) PMID:37279920; rcd1delta (deletion, quantitative PCR) PMID:37279920
- rdp1 (RNA-directed RNA polymerase (RDRC) Rdp1): rdp1delta (deletion, reporter gene assay) PMID:15218150
- res2 (MBF transcription factor complex subunit Res2): res2delta (deletion, cell growth assay) PMID:26518661
- rfp1 (SUMO-targeted ubiquitin-protein ligase subunit Rfp1): rfp1delta (deletion, transcript expression level) PMID:21215368
- rif1 (telomere length regulator Rif1): rif1-S44N,1-398 (amino_acid_deletion_and_mutation, Not assayed or wild type, reporter gene assay) PMID:31269446
- rpb2 (DNA-directed RNA polymerase II subunit Rpb2): rpb2-m203 (amino_acid_mutation, Not assayed or wild type, transcript expression level) PMID:15947136
- saf1 (splicing-associated factor Saf1): saf1delta (deletion, transcript expression level) PMID:25274039
- saf5 (protein saf5): saf5delta (deletion, transcript expression level) PMID:25274039
- sap49 (U2 snRNP-associated RNA-binding protein Sap49): sap49-A175V (amino_acid_mutation, Not assayed or wild type, reporter gene assay) PMID:41501458
- sde2 (splicing regulator Sde2): sde2delta (deletion, reporter gene assay) PMID:21333630; sde2delta (deletion, transcript expression level) PMID:25274039
- set1 (histone H3-K4 methyltransferase Set1): set1delta (deletion, reporter gene assay) PMID:35908934
- sgf73 (SAGA complex deubiquitinating submodule subunit Sgf73): sgf73delta (deletion, reporter gene assay) PMID:26443059
- shf1 (histone H2B-K119 ubiquitin ligase complex (HULC) subunit Shf1): shf1delta (deletion, reporter gene assay) PMID:35908934
- smd3 (Sm snRNP core protein Smd3): smd3delta (deletion, transcript expression level) PMID:25274039
- spd1 (ribonucleotide reductase (RNR) inhibitor): spd1delta (deletion, reporter gene assay) PMID:21215368
- SPOM_SPAC1071.09C (putative DNAJC9 family protein): djc9delta (deletion, reporter gene assay) PMID:39878217
- SPOM_SPAC4H3.06 (uncharacterized protein): rss1delta (deletion, reporter gene assay) PMID:38048463
- SPOM_SPBC215.06C (LYHRT family protein): SPBC215.06cdelta (deletion, transcript expression level) PMID:21215368
- ssu72 (RNA polymerase II CTD phosphatase Ssu72): ssu72-1-86 (partial_amino_acid_deletion, Not assayed or wild type, reporter gene assay) PMID:31269446
- stc1 (CLRC complex-Argonaute linker protein Stc1): stc1delta (deletion, transcript expression level) PMID:20211136
- swd22 (Set1C-histone-H3K4 methyltransferase complex subunit Swd2): swd22-1-209 (partial_amino_acid_deletion, Not assayed or wild type, reporter gene assay) PMID:31269446
- swi2 (DNA recombination mediator Swi2): swi2delta (deletion, reporter gene assay) PMID:15537537
- swi6 (heterochromatin (HP1) family chromodomain protein Swi6): swi6-115 (amino_acid_mutation, Not assayed or wild type, Other) PMID:21253571; TerR-swi6-CD (fusion_or_chimera, Ectopic, reporter gene assay) PMID:38289024
- tas3 (RITS complex subunit 3): tas3delta (deletion, reporter gene assay) PMID:15475954
- taz1 (telomere length regulator): taz1-C215G (amino_acid_mutation, Not assayed or wild type, reporter gene assay) PMID:31269446
- tls1 (splicing factor Tls1): tls1delta (deletion, reporter gene assay) PMID:25245948
- wee1 (protein kinase Wee1): wee1delta (deletion, transcript expression level) PMID:21215368
- wpl1 (WAPL family protein): wpl1delta (deletion, cell growth assay) PMID:31278118
- xap5 (splicing factor, xap-5-like protein): xap5delta (deletion, transcript expression level) PMID:24957674

Phenotype: normal chromatin silencing at silent mating-type cassette
A transcription regulation phenotype observed in the vegetative growth phase of the life cycle in which chromatin silencing at the silent mating-type cassettes is normal (i.e. indistinguishable from wild type). Chromatin silencing is the observed effect of processes that repress transcription in a region of the genome that is normally assembled into heterochromatin.
Identifier: FYPO:0002336
Synonyms: normal chromatin silencing at mating-type region heterochromatin; normal chromatin silencing at silent mating-type cassette during vegetative growth
Parent terms: is a normal chromatin silencing
